# GO0032224 positive regulation of synaptic transmission cholinergic

Organism: Mus musculus
Source: miEAA, miRWalk GO mature

microRNAs (1):
- mmu-miR-146a-5p
